PMC8901773-41598 2022 7986 MOESM6 ESM.xls-PGJ2 Vs LPS-gene Symbol ENSEMBL Gene ID IRF6
Homo sapiens, Enrichr library Rummagene transcription factors

Study: PMC8901773
Set type: gene sets mined from supplementary tables of open-access papers
Resource: https://rummagene.com/

Genes (103):
XRCC1, BSCL2, ZFTRAF1, MYO1C, RFC5, SLC25A29, WDR76, TSHZ1, HIF1A, APMAP, FRMD3, SEC24B, ELOA, GCLM, WSB1, RYBP, CLDND1, GPATCH3, SNRNP70, LRRC8D, CRK, POLR2D, DAZAP1, VMP1, ARHGAP22,
EXOC2, ASS1, CDCA7L, AZI2, SNAP29, FSTL1, TMEM181, CDS2, EXOSC5, ATP5PB, SUMO2, GHDC, MACROD1, MTFR1L, B2M, PPP1R21, VEZF1, ZNF182, API5, BAG4, IFIT2, PTGS2, PIH1D2, MSI1, NDUFS4,
GREM1, ACSF2, SLC20A1, OSBPL9, MARK2, PDCD5, PPP2R5E, SNX7, NARS1, OCRL, TATDN1, NPEPPS, ARHGAP32, PIGW, MARS2, HERC2, MGAT1, MIX23, EIF4A1, TST, RAB33B, CCM2, SATB1, ZNF770, ACBD5,
PIGT, LIMA1, BRD4, PHETA2, CHD3, PPP1R14D, MGAT3, MYO1F, TTLL10, BORCS5, NEIL3, PSMD12, SEMA4F, SERPINE2, ALS2CL, GJA1, PIP5K1C, DBNL, AMPD3, ARNT, PRKAG1, ATP8B4, DENND2C, PIK3R1, DECR2,
MAPKAPK5, HMGCL, IPO8
